positive regulation of calcium ion transmembrane transport via high voltage-gated calcium channel
Homo sapiens, Gene Ontology annotations

Any process that activates or increases the frequency, rate or extent of calcium ion transmembrane transport via high voltage-gated calcium channel.

Identifier: GO:1904879
Synonyms: up regulation of generation of L-type calcium current; up-regulation of generation of L-type calcium current; upregulation of generation of L-type calcium current
Parent terms: is a regulation of calcium ion transmembrane transport via high voltage-gated calcium channel; is a positive regulation of calcium ion transmembrane transport
Regulates: positively regulates calcium ion transmembrane transport via high voltage-gated calcium channel
Aspect: biological process
Evidence codes: IDA direct assay; IEA electronic annotation; ISS sequence or structural similarity

Genes annotated directly (3):
- MIR1-1 (microRNA 1-1): involved in, IDA (occurs in cardiac muscle cell) PMID:19131648
- CACNB2 (calcium voltage-gated channel auxiliary subunit beta 2): involved in, ISS PMID:25533460
- G6PD (glucose-6-phosphate dehydrogenase): involved in, IEA
